# regulation of nucleocytoplasmic transport

Organism: Drosophila melanogaster
Source: Gene Ontology annotations
Aspect: biological process
Evidence codes: IGI genetic interaction; IMP mutant phenotype

Any process that modulates the frequency, rate or extent of the directed movement of substances between the nucleus and the cytoplasm.

Genes annotated directly (6):
- Fs(2)Ket (Female sterile (2) Ketel): involved in, IGI with RanGAP PMID:30549175
- Nup107 (Nucleoporin 107kD): involved in, IMP PMID:30549175
- Nup160 (Nucleoporin 160kD): involved in, IMP PMID:30549175
- Nup98-96 (Nucleoporin 98-96kD): involved in, IMP PMID:30549175
- RanGAP (Ran GTPase activating protein): involved in, IMP PMID:30549175
- Rcc1 (Regulator of chromosome condensation 1): involved in, IMP PMID:15136144; IMP PMID:30549175

Further genes annotated to more specific terms (21):
- Abl (Abl tyrosine kinase)
- fu (fused)
- how (held out wings)
- Klp64D (Kinesin-like protein at 64D)
- mbo (members only)
- Nup154 (Nucleoporin 154kD)
- Nup214 (Nucleoporin 214kD)
- p53 (p53)
- Pka-C1 (Protein kinase, cAMP-dependent, catalytic subunit 1)
- RanBPM (Ran-binding protein M)
- rdx (roadkill)
- rempA (reduced mechanoreceptor potential A)
- S6kII (Ribosomal protein S6 kinase II)
- sgg (shaggy)
- swm (second mitotic wave missing)
- Sxl (Sex lethal)
- tamo (tamo)
- tim (timeless)
- U2af50 (U2 small nuclear riboprotein auxiliary factor 50)
- wts (warts)
- ZC3H3 (ZC3H3)

Identifier: GO:0046822
Parent terms: is a regulation of intracellular transport
Regulates: regulates nucleocytoplasmic transport
Child terms with annotated genes: regulation of protein import into nucleus (10); negative regulation of nucleocytoplasmic transport (8); positive regulation of nucleocytoplasmic transport (9); regulation of protein export from nucleus (4); regulation of RNA export from nucleus (5)
